Organism: Canis lupus familiaris
Source: Gene Ontology annotations
Aspect: molecular function
Evidence codes: IEA electronic annotation

Genes annotated directly (2):
- BIRC2 (baculoviral IAP repeat containing 2): enables, IEA
- CDK6 (cyclin dependent kinase 6): enables, IEA

GO term: FBXO family protein binding
Binding to a member of the FBXO protein family. Members of this family have an F-box protein motif of approximately 50 amino acids that functions as a site of protein-protein interaction.
Identifier: GO:0098770
Parent terms: is a protein binding
